5-oxo-L-proline metabolism
Saccharomyces cerevisiae, YeastCyc, ConsensusPathDB

Genes (2):
OXP1, GCG1
